Transcription factor: GATA4 (GATA binding protein 4)
Species: Homo sapiens
Database: ChEA3 tissue library, hematopoietic
Content: genes co-expressed with the factor in samples of this tissue

Co-expressed genes (300):
APLNR, KDR, FTH1P15, TCIM, OIT3, RAMP2, SLCO2A1, STAB2, FCN3, SLC7A8, DIO3, SOX17, FCN2, AFP, IGF2, RELN, FBXL7, ALB, HAND1, AMBP, NID1, CCL15-CCL14, PODXL, BAMBI, PDE2A,
LIN28A, SPRY4, EVX1, SALL1, PRTG, CLDN6, NKX1-2, MYL7, ACTC1, SP6, FLRT3, NES, FTH1P2, CST1, KRT16P2, FBN2, RPRM, KRT16P1, FABP1, KRT8, IL33, OR7E101P, SFRP2, CST2, COL4A1,
FLT1, HAPLN1, NTS, ITLN2, COL11A1, BMP4, SHISA6, LDB2, TEK, SP5, KRT16P3, AC011513.3, TSPAN18, MATN3, TEAD2, SHC2, NPR1, LRRN1, OR5H5P, GJA1, IRS4, NRP2, TENM3, COL26A1, SYTL5,
KRT18, ZIC3, ARHGAP40, COL4A2, CDH5, PITX2, AHSG, COL4A6, CFC1B, LHX1, CCKBR, DAB2IP, ISM1, DCHS1, CDX2, LYPD6, FREM2, RP11-359E7.3, ALPK3, MAF, SLC26A10P, SMAD6, CST4, FGA, BMPER,
GATA6, TBXT, FLT4, VANGL2, CLEC4M, TRABD2B, LIN28B, FBLN2, RSPO2, TUBB2B, PEG10, FSCN1, HYAL2, ANO4, SLC39A2, MMP15, NUAK1, GJA5, F8, NLGN4X, BMP2, GC, HABP2, CCM2L, KLHL4,
SHISA3, MAGEB17, LRIG3, RSPO3, ANKRD1, RHOBTB3, PRR9, MSX2, AFDN, SEMA5B, PCDHA12, CACNA2D2, SERPINH1, DOK4, RASIP1, GPR37, SEPTIN10, CALCR, A2M, MAP1B, ST6GALNAC3, GLI3, IGF2BP1, GPRC5B, COL18A1,
KB-1269D1.8, SIPA1L2, PCDH12, EFS, WLS, CGNL1, CNTNAP2, CDH2, CRIPTO, ADAMTS12, ADGRL2, PRSS35, TEAD1, PLVAP, FBN3, VSTM2B, PCDHA11, FGG, LRRC32, PLPP3, MTCO1P12, MCHR1, CFC1, MARCKSL1, LYVE1,
HAS2, ADAMTS19, ATP12A, FGF19, RCOR2, MYO3A, P3H2, EMX1, LAMA1, APP, HSPB8, ZNF423, RP11-40A7.2, COL5A2, FERMT2, MEX3A, OLFM2, GSTA2, TBX3, NXPH2, CLDN5, FRAS1, DLL4, HSPG2, RFPL4AP6,
LEFTY2, APOC3, ITGAV, LGR5, PLCG1, HEY2, RAMP3, CRABP2, GRP, CLEC1B, RAB15, FIGNL2, DAG1, KRT8P36, NAP1L1P1, NR2F1, HCN4, FGB, PXDN, TP53I11, SC5D, PCDHAC2, SOX9, EFNB2, CACNG7,
PMP22, COL5A1, CAMSAP3, EPAS1, ITGB1, FRZB, PCGF2, PWWP3B, FZD7, EPHA2, CETP, AMOTL2, CER1, ECM1, GRID2, CD163L1, KITLG, CDH11, SMARCA1, DBN1, ADAMTS9, GSC, TMEM88, ARAP3, DISP3,
HSPA1A, LEFTY1, PCDHGC4, ADORA1, ACKR5, RBM24, EXOC3L1, MSANTD3-TMEFF1, EEIG1, L1CAM, MDK, IGFBPL1, RP11-746P2.3, NRCAM, MACROH2A2, SEMA6A, CLDN34, PCDH7, FIBIN, CDC42BPB, SMTN, ENTREP1, SCD, SOCS3, EPB41L2,
TSPAN9, DGKK, PFN2, SELENOP, ADAMTS7, DLG5, ART5, CYP26A1, MRC1, MARK1, PCDHGB7, EPHB4, PTMS, TBX20, E2F6P1, MTND4LP30, BMP10, ZIC2, EDNRB, ARHGAP23, CD276, OR7E103P, PRIMA1, OR7E105P, ATN1
